Organism: Xenopus laevis
Source: Gene Ontology annotations
Aspect: molecular function
Evidence codes: IEA electronic annotation

Genes annotated directly (3):
- pik3r5.S (phosphoinositide-3-kinase regulatory subunit 5 S homeolog): enables, IEA
- pik3r5.L (phosphoinositide-3-kinase regulatory subunit 5 L homeolog): enables, IEA
- pik3r6.L (phosphoinositide-3-kinase regulatory subunit 6 L homeolog): enables, IEA

GO term: 1-phosphatidylinositol-3-kinase regulator activity
Modulates the activity of the enzyme 1-phosphatidylinositol-3-kinase activity.
Identifier: GO:0046935
Synonyms: 1-phosphatidylinositol 3-kinase regulator activity
Parent terms: is a kinase regulator activity
